Organism: Homo sapiens
Source: Enrichr library lncHUB lncRNA Co-Expression
Set type: genes whose expression correlates most with the named gene across public RNA-seq samples
Resource: https://amp.pharm.mssm.edu/lnchub/

Genes (100):
CCT8L2, FCN3, PGK2, POM121L12, ZPBP, LELP1, C16orf82, CIMIP4, CXorf51B, AIRE, CPA5, P3R3URF, SPPL2C, PHF7, BYSL, TAC1, SCN2A, SEPTIN12, ADAMTS8, TBX4, FSHB, SFTPA2, ACSBG2, TMCO5A, ODF1,
TSSK1B, IQCF2, FGF20, SSMEM1, CST1, BPIFA3, H1-7, UBQLN3, CXorf51A, MT1B, PRM1, SFTPC, BOD1L2, SCGB3A1, PDHA2, HMGB4, CYP26A1, TOMM6, TMC2, FAM24A, IRGC, SOX14, PRR30, ACTRT2, TEX51,
PRM3, MRPL2, ANKRD7, CCDC42, SPEM2, IQCF3, COLEC10, LRRC36, ANKRD35, GK2, TSACC, AMBN, TPD52L3, ACTL9, ACTL7B, C10orf62, CETN1, PLRG1, TEX44, DNAJB8, PPP3R2, CCDC70, SUN5, CYLC2, TBCC,
ACTL7A, C16orf78, RPL7L1, TKTL2, MCEMP1, FSCB, SCP2D1, RTKN2, FAM217A, KRTAP25-1, TEX38, KIF2B, AGER, PRM2, GARIN3, SPEM1, ZNRF4, MTLN, FEZF2, SPATA3, CMTM2, USP49, SFTPA1, SFTPD, ADAM30

Gene set: LINC00331
